tripeptide aminopeptidase activity
Escherichia coli K-12, Gene Ontology annotations

Catalysis of the hydrolysis of a single N-terminal amino acid residue from a tripeptide.

Identifier: GO:0045148
Synonyms: aminotripeptidase activity; peptidase T
Parent terms: is a aminopeptidase activity; is a tripeptidase activity
Aspect: molecular function
Evidence codes: IBA biological aspect of ancestor; IDA direct assay; IEA electronic annotation

Genes annotated directly (1):
- pepT (peptidase T): enables, IDA PMID:356879; IEA; IBA
